# pigment biosynthetic process

Organism: Candida tropicalis MYA-3404
Source: Gene Ontology annotations
Aspect: biological process
Evidence codes: IEA electronic annotation

The chemical reactions and pathways resulting in the formation of a pigment, any general or particular coloring matter in living organisms, e.g. melanin.

Genes annotated directly (1):
- ARO8 (bifunctional 2-aminoadipate transaminase/aromatic-amino-acid:2-oxoglutarate transaminase): acts upstream of or within, IEA

Further genes annotated to more specific terms (8):
MID1 HEM15 HEM1 HEM3 MET8 CTRG_05324 COX15 MET1

Identifier: GO:0046148
Synonyms: pigment anabolism; pigment biosynthesis; pigment formation; pigment synthesis
Parent terms: is a pigment metabolic process
Child terms with annotated genes: heme biosynthetic process (7); phytochrome chromophore biosynthetic process (1)
